adult abdominal doublesex (male) neuron
Drosophila melanogaster, Alliance of Genome Resources curated wild-type expression

Doublesex-expressing neuron of the adult male that has its cell body in the abdominal ganglion (Lee et al., 2002). There are nearly 300 of these cells per (male) organism (Pavlou et al., 2016). Some of these neurons innervate the internal genitalia via the abdominal nerve trunk and some ascend to the brain via the cervical connection (Rideout et al., 2010).

Identifier: FBbt:00047365
Synonyms: adult doublesex AbN (male) neuron; doublesex-expressing Abdominal Neuron (male); dsx-Abg (male); dsx-AbN (male); dsx-expressing Abdominal Neuron (male)
Parent terms: is a adult abdominal doublesex neuron; part of male organism
Child terms with annotated genes: adult glutamatergic doublesex AbN (male) neuron (2); adult GABAergic doublesex AbN (male) neuron (1); adult male copulation reporting neuron (2)

Genes expressed here (2):
- dsx (doublesex): (adult stage, in situ reporter) PMID:27855059; (adult stage, in situ reporter) PMID:24991959
- elav (embryonic lethal abnormal vision): (adult stage, in situ reporter) PMID:27855059

Further genes annotated to more specific terms (2):
- VGlut (Vesicular glutamate transporter)
- ChAT (Choline acetyltransferase)
